Organism: Canis lupus familiaris
Source: Gene Ontology annotations
Aspect: molecular function
Evidence codes: IBA biological aspect of ancestor; IEA electronic annotation

Genes annotated directly (1):
- MOCS3 (molybdenum cofactor synthesis 3): enables, IBA; IEA

GO term: URM1 activating enzyme activity
Catalysis of the activation of the small ubiquitin-related modifier URM1, through the formation of an ATP-dependent high-energy thiolester bond.
Identifier: GO:0042292
Parent terms: is a ubiquitin-like modifier activating enzyme activity
